Leigh syndrome with cardiomyopathy ORPHA:70474
Homo sapiens, Enrichr library Orphanet Augmented 2021

Set type: genes associated with a disease
Resource: http://www.orphadata.org/

Genes (104):
- AIP (AHR interacting HSP90 co-chaperone)
- ALKBH7 (alkB homolog 7, RNA demethylase)
- ANAPC11 (anaphase promoting complex subunit 11)
- APRT (adenine phosphoribosyltransferase)
- ATP6V0B (ATPase H+ transporting V0 subunit b)
- ATP6V1F (ATPase H+ transporting V1 subunit F)
- ATRAID (all-trans retinoic acid induced differentiation factor)
- AURKAIP1 (aurora kinase A interacting protein 1)
- BLOC1S1 (biogenesis of lysosomal organelles complex 1 subunit 1)
- C19orf53 (chromosome 19 open reading frame 53)
- CIAO2B (cytosolic iron-sulfur assembly component 2B)
- CLPP (caseinolytic mitochondrial matrix peptidase proteolytic subunit)
- COA3 (cytochrome c oxidase assembly factor 3)
- COPE (coat protein complex I subunit epsilon)
- COX14 (cytochrome c oxidase assembly factor COX14)
- COX4I1 (cytochrome c oxidase subunit 4I1)
- COX5B (cytochrome c oxidase subunit 5B)
- COX6B1 (cytochrome c oxidase subunit 6B1)
- COX8A (cytochrome c oxidase subunit 8A)
- CUEDC2 (CUE domain containing 2)
- CUTA (cutA divalent cation tolerance homolog)
- CYC1 (cytochrome c1)
- DCXR (dicarbonyl and L-xylulose reductase)
- DDT (D-dopachrome tautomerase)
- DGCR6L (DiGeorge syndrome critical region gene 6 like)
- DNPH1 (2'-deoxynucleoside 5'-phosphate N-hydrolase 1)
- DPM3 (dolichyl-phosphate mannosyltransferase subunit 3, regulatory)
- ECH1 (enoyl-CoA hydratase 1)
- EDF1 (endothelial differentiation related factor 1)
- EIF3K (eukaryotic translation initiation factor 3 subunit K)
- ELOB (elongin B)
- FAM174C (family with sequence similarity 174 member C)
- FAU (FAU ubiquitin like and ribosomal protein S30 fusion)
- FIS1 (fission, mitochondrial 1)
- GET3 (guided entry of tail-anchored proteins factor 3, ATPase)
- HAX1 (HCLS1 associated protein X-1)
- HIGD2A (HIG1 hypoxia inducible domain family member 2A)
- HINT2 (histidine triad nucleotide binding protein 2)
- HSD17B10 (hydroxysteroid 17-beta dehydrogenase 10)
- IDH3B (isocitrate dehydrogenase (NAD(+)) 3 non-catalytic subunit beta)
- IDH3G (isocitrate dehydrogenase (NAD(+)) 3 non-catalytic subunit gamma)
- ITPA (inosine triphosphatase)
- JTB (jumping translocation breakpoint)
- LAGE3 (L antigen family member 3)
- LAMTOR2 (late endosomal/lysosomal adaptor, MAPK and MTOR activator 2)
- LAMTOR4 (late endosomal/lysosomal adaptor, MAPK and MTOR activator 4)
- LSM10 (LSM10, U7 small nuclear RNA associated)
- METTL26 (methyltransferase like 26)
- MICOS13 (mitochondrial contact site and cristae organizing system subunit 13)
- MIEN1 (migration and invasion enhancer 1)
- MRPL28 (mitochondrial ribosomal protein L28)
- MRPL34 (mitochondrial ribosomal protein L34)
- MRPL43 (mitochondrial ribosomal protein L43)
- MRPL53 (mitochondrial ribosomal protein L53)
- MRPL54 (mitochondrial ribosomal protein L54)
- MRPL55 (mitochondrial ribosomal protein L55)
- NAA38 (N-alpha-acetyltransferase 38, NatC auxiliary subunit)
- NAXE (NAD(P)HX epimerase)
- NDUFA1 (NADH:ubiquinone oxidoreductase subunit A1)
- NDUFA11 (NADH:ubiquinone oxidoreductase subunit A11)
- NDUFA13 (NADH:ubiquinone oxidoreductase subunit A13)
- NDUFA2 (NADH:ubiquinone oxidoreductase subunit A2)
- NDUFAF3 (NADH:ubiquinone oxidoreductase complex assembly factor 3)
- NDUFB10 (NADH:ubiquinone oxidoreductase subunit B10)
- NDUFB11 (NADH:ubiquinone oxidoreductase subunit B11)
- NDUFB7 (NADH:ubiquinone oxidoreductase subunit B7)
- NDUFB8 (NADH:ubiquinone oxidoreductase subunit B8)
- NDUFS2 (NADH:ubiquinone oxidoreductase core subunit S2)
- NDUFS3 (NADH:ubiquinone oxidoreductase core subunit S3)
- NUDT16L1 (nudix hydrolase 16 like 1)
- PEF1 (penta-EF-hand domain containing 1)
- PMVK (phosphomevalonate kinase)
- POLR2G (RNA polymerase II subunit G)
- POLR2J (RNA polymerase II subunit J)
- PPP1CA (protein phosphatase 1 catalytic subunit alpha)
- PQBP1 (polyglutamine binding protein 1)
- PRADC1 (protease associated domain containing 1)
- PSMB3 (proteasome 20S subunit beta 3)
- PSMB6 (proteasome 20S subunit beta 6)
- RFXANK (regulatory factor X associated ankyrin containing protein)
- RNF181 (ring finger protein 181)
- ROMO1 (reactive oxygen species modulator 1)
- RPP25L (ribonuclease P/MRP subunit p25 like)
- SCAMP3 (secretory carrier membrane protein 3)
- SCO2 (synthesis of cytochrome C oxidase 2)
- SDHB (succinate dehydrogenase complex iron sulfur subunit B)
- SF3B5 (splicing factor 3b subunit 5)
- SLC25A11 (solute carrier family 25 member 11)
- SNAPIN (SNAP associated protein)
- SNX17 (sorting nexin 17)
- SSNA1 (SS nuclear autoantigen 1)
- SSR4 (signal sequence receptor subunit 4)
- SURF1 (SURF1 cytochrome c oxidase assembly factor)
- TEX264 (testis expressed 264, ER-phagy receptor)
- TMEM147 (transmembrane protein 147)
- TMEM208 (transmembrane protein 208)
- TRPT1 (tRNA phosphotransferase 1)
- TXN2 (thioredoxin 2)
- UBL5 (ubiquitin like 5)
- UBL7 (ubiquitin like 7)
- UQCR10 (ubiquinol-cytochrome c reductase, complex III subunit X)
- UQCR11 (ubiquinol-cytochrome c reductase, complex III subunit XI)
- UQCRC1 (ubiquinol-cytochrome c reductase core protein 1)
- WDR83OS (WD repeat domain 83 opposite strand)
